Set: forebrain ventricle
Species: Danio rerio
Database: FishEnrichr library Phenotype GeneRIF Predicted zscore
Set type: genes predicted for the term from their co-expression with genes already linked to it

Genes (58):
agrn appa ascl1b atp1b3a axin2 cacna1ab celf2 clstn1 ctnnb1 dla dlx1a dlx2a dpysl3 en2a epha4a fez1 flot1a fscn1a gli1 grem2b her12 her2 hes1 hoxd4a hsp70.3
hsp90aa1.2 irx3a islr2 kidins220b kif1b lhx2b meis3 msi2b nes neurod1 neurog1 npas4a nr2e1 nr2f1a nr2f1b nr2f2 nr4a3 nrarpb nsfa olfm1a otx1 pou3f2b ptmab rac3b slit2
spon1b tcf7l2 tet3 vamp2 wnt1 zic2a zic3 zic4
